# NSC 311068

Organism: Homo sapiens
Source: Probes & Drugs

Targets (6):
- GAA (alpha glucosidase): biochemical pActivity 4.95
- HSF1 (heat shock transcription factor 1): cellular pActivity 5.17
- MAPT (microtubule associated protein tau): biochemical pActivity 5.2
- NPSR1 (neuropeptide S receptor 1): biochemical pActivity 4.6
- RORC (RAR related orphan receptor C): biochemical pActivity 4.88
- TGR: biochemical pActivity 5.0
